Organism: Mus musculus
Source: miEAA, GO Annotations indirect mature

microRNAs (20):
- mmu-let-7b-5p
- mmu-miR-1192
- mmu-miR-141-3p
- mmu-miR-145a-5p
- mmu-miR-181a-5p
- mmu-miR-190a-5p
- mmu-miR-199a-5p
- mmu-miR-200a-3p
- mmu-miR-2136
- mmu-miR-23a-3p
- mmu-miR-23b-3p
- mmu-miR-3097-5p
- mmu-miR-30e-5p
- mmu-miR-31-5p
- mmu-miR-335-3p
- mmu-miR-466d-5p
- mmu-miR-466i-5p
- mmu-miR-466k
- mmu-miR-466l-5p
- mmu-miR-495-3p

microRNA set: neural retina development (GO:0003407)
